microRNA set: manganese ion transmembrane transport (GO:0071421)
Species: Homo sapiens
Database: miEAA, GO Annotations indirect mature

microRNAs (32):
- hsa-let-7a-5p
- hsa-let-7c-5p
- hsa-miR-1-3p
- hsa-miR-1260b
- hsa-miR-137-3p
- hsa-miR-155-5p
- hsa-miR-15b-5p
- hsa-miR-16-5p
- hsa-miR-17-5p
- hsa-miR-192-5p
- hsa-miR-205-5p
- hsa-miR-215-5p
- hsa-miR-25-3p
- hsa-miR-26b-5p
- hsa-miR-30c-1-3p
- hsa-miR-3140-5p
- hsa-miR-32-5p
- hsa-miR-331-3p
- hsa-miR-33a-5p
- hsa-miR-3614-3p
- hsa-miR-363-3p
- hsa-miR-367-3p
- hsa-miR-4729
- hsa-miR-4766-5p
- hsa-miR-488-3p
- hsa-miR-539-5p
- hsa-miR-580-3p
- hsa-miR-646
- hsa-miR-769-5p
- hsa-miR-9-5p
- hsa-miR-92a-3p
- hsa-miR-92b-3p
